Curated Gene Ontology annotations of one organism
Evidence codes: EXP inferred from experiment; ISS sequence or structural similarity

L-glutamine metabolic process (biological process, GO:0006541)
- P28270 (Glutamate dehydrogenase): involved in, ISS

tricarboxylic acid metabolic process (biological process, GO:0072350)
- P28270: involved in, ISS

plasma membrane (cellular component, GO:0005886)
- chrna1 (Acetylcholine receptor subunit alpha): located in, ISS
- P02719 (Sodium channel protein): located in, EXP PMID:2442385

postsynaptic membrane (cellular component, GO:0045211)
- chrna1: located in, ISS

L-glutamate dehydrogenase [NAD(P)+] activity (molecular function, GO:0004353)
- P28270: enables, ISS

transmitter-gated monoatomic ion channel activity involved in regulation of postsynaptic membrane potential (molecular function, GO:1904315)
- chrng (Acetylcholine receptor subunit gamma): enables, ISS

Organism: Electrophorus electricus
